# regulation of cytokinesis, actomyosin contractile ring assembly

Organism: Bos taurus
Source: Gene Ontology annotations
Aspect: biological process
Evidence codes: IEA electronic annotation

Any process that modulates the frequency, rate or extent of cytokinesis, actomyosin contractile ring assembly.

Genes annotated directly (1):
- ECT2 (epithelial cell transforming 2): involved in, IEA

Identifier: GO:2000431
Synonyms: regulation of contractile ring assembly
Parent terms: is a regulation of cytokinetic process; is a regulation of cellular component biogenesis; is a regulation of actomyosin structure organization
Regulates: regulates actomyosin contractile ring assembly
